Organism: Homo sapiens
Source: Probes & Drugs

Targets (6):
- AMPC: biochemical pActivity 5.85
- FTL (ferritin light chain): biochemical pActivity 4.45
- GPR55 (G protein-coupled receptor 55): biochemical pActivity 6.04
- KMT2A (lysine methyltransferase 2A): biochemical pActivity 4.9
- MEN1 (menin 1): biochemical pActivity 4.9
- RORC (RAR related orphan receptor C): biochemical pActivity 4.8

Compound: PD229231
